neuronal ceroid lipofuscinosis 1
Rattus norvegicus, Alliance of Genome Resources disease annotations

A neuronal ceroid lipofuscinosis that is characterized by variable age of onset of symptoms (progressive dementia, seizures, and progressive visual failure) and lipopigment pattern of granular osmiophilic deposits, and has material basis in homozygous or compound heterozygous mutation in the PPT1 gene on chromosome 1p34.

Identifier: DOID:0110721
Synonyms: CLN1; INCL; infantile neuronal ceroid lipofuscinosis (INCL); neuronal ceroid lipofuscinosis 1, infantile; neuronal ceroid lipofuscinosis 1, variable age of onset; neuronal ceroid lipofuscinosis, infantile
Parent terms: is a autosomal recessive disease; is a neuronal ceroid lipofuscinosis
Evidence codes: IEA electronic annotation

Associated genes (2):
- Cln3 (CLN3 lysosomal/endosomal transmembrane protein, battenin): implicated via orthology, IEA based on Cln3 (Dme)
- Ppt1 (palmitoyl-protein thioesterase 1): implicated via orthology, IEA based on PPT1 (Hsa), Ppt1 (Dme), Ppt1 (Mmu)
